# WAGR syndrome

Organism: Homo sapiens
Source: Enrichr library Rare Diseases AutoRIF Gene Lists
Set type: genes associated with a disease
Resource: https://amp.pharm.mssm.edu/geneshot/

Genes (98):
ABLIM3, ACAD10, ACP1, ACTA2, AFAP1L1, AGA, ALDH5A1, ALMS1, ALX4, APOB, ASTN1, ATR, BDNF, BOK, CA2, CASP3, CCN2, CNTN6, CTNNB1, CYBB, CYYR1, DBH, DDX10, EFS, ELP4,
EXT2, F12, F3, F8, FH, FJX1, FOXC1, FOXE1, FSHB, GAS2, GLRA3, GPR143, HAND2, HBB, HERC2, HFE, IGF2, IL17B, ING2, INS, IRF1, IRF2, ITPR1, KCNA4, KDM2B,
KIT, LDLRAD3, LGR4, LIN7C, LUZP2, MBP, MECP2, METTL4, MMP14, MPPED1, MPPED2, MYOD1, NDC80, NEIL3, NPHS1, OCRL, OSCAR, PAX2, PAX6, PITX2, PKD2, POMC, PON1, PON2, PON3,
PRRG4, PTER, RAG1, RAI1, REN, ROBO1, SCGN, SCRG1, SHOX, SKI, SLC1A2, SLC5A7, SLC7A7, SMCHD1, SRY, STS, SUFU, SWAP70, TNR, TP53, TRIM44, VPS13B, WT1
